Organism: Homo sapiens
Source: Rat Genome Database disease ontology annotations
Evidence codes: EXP inferred from experiment; IAGP association of genotype and phenotype

Genes annotated directly (1):
- DCXR (dicarbonyl and L-xylulose reductase): EXP from CTD PMID:25526675; IAGP from ClinVar; IAGP from OMIM; 1 more

Disease: pentosuria
An amino acid metabolic disorder characterized by excretion of excess pentose L-xylulose (1-4 g/day) in the urine that has material basis in homozygous or compound heterozygous mutation in DCXR on 17q25.3.
Identifier: DOID:0111258
Synonyms: essential pentosuria; L-Xylulose reductase deficiency; L-Xylulosuria; PNTSU; xylitol dehydrogenase deficiency
Parent terms: is a autosomal recessive disease; is a carbohydrate metabolic disorder; is a amino acid metabolic disorder
